Organism: Candidozyma auris
Source: Gene Ontology annotations
Aspect: molecular function
Evidence codes: IEA electronic annotation

Genes annotated directly (1):
- B9J08_002101: enables, IEA

GO term: sphingosine N-acyltransferase activity
Catalysis of the reaction: acyl-CoA + sphingosine = CoA + N-acylsphingosine.
Identifier: GO:0050291
Synonyms: ceramide synthase activity; dihydroceramide synthase activity
Parent terms: is a acyltransferase activity, transferring groups other than amino-acyl groups
